Organism: Bos taurus
Source: Gene Ontology annotations
Aspect: biological process
Evidence codes: IEA electronic annotation

Genes annotated directly (2):
- RAMAC (RNA guanine-7 methyltransferase activating subunit): involved in, IEA
- RNMT (RNA guanine-7 methyltransferase): involved in, IEA

GO term: RNA 5'-cap (guanine-N7)-methylation
The process whereby a guanine in 5-cap is methylated at the N7 position of guanine.
Identifier: GO:0106005
Parent terms: is a RNA (guanine-N7)-methylation; part of 7-methylguanosine RNA capping
